MOR
Homo sapiens, Harmonizome dataset Klijn et al., Nat. Biotechnol., 2015 Cell Line Gene Expression Profiles

cell line derived from lung (Klijn et al., Nat. Biotechnol., 2015)

Set type: cell line
Association: gene-cell line associations by differential expression of gene across cell lines
Measurement: gene expression by RNA-seq

High expression (686):
WIPI2, PRSS36, EGLN1, RASL10B, SLC29A4, AMOT, SLC68A1, ETV4, PTGR1, ARHGAP12, NOTUM, GGH, SLC2A8, TTYH3, GAK, LOC100128077, POR, ABLIM1, LYPLAL1, HINT2, AIFM2, HOMER2, RHOU, KNDC1, C9orf40,
TRIM7, RNF44, SPIDR, ATP11A, PDP1, ARHGEF16, FBXL19-AS1, UBQLN4, HDGF, NUP155, MAML1, FGFRL1, EPRS1, DISP1, ZDHHC9, SP6, BAMBI, ZNF503, SMYD2, ARHGEF39, RNPEP, PIGO, SOX13, DESI2, ASPSCR1,
TARBP1, MID1, ABCA7, MIR937, NMRK1, PAIP1, FANCG, SLC30A3, TRIM41, BRIX1, SECISBP2L, SLC2A1-DT, RASD1, F12, BCAN, ANGEL1, TNFRSF18, ZDHHC12, NHP2, C20orf204, KREMEN1, RGP1, NMB, TMEM267, VSIG10L,
EIF2AK1, NOP16, ARHGEF19, NOTCH3, SMG7-AS1, BROX, UBE2T, MIR1915HG, SLC16A13, TTLL4, PRKDC, LOC100287896, COA6, SEMA6B, SAT1, PLXND1, RNASEH1-DT, MGAT5B, PRKX, PEX10, ACBD7, MAP3K21, OTX1, PNKD, TARS1,
PRKCZ, TPT1-AS1, NDUFS6, EPHX1, PSMA3, LOC648987, SMG7, MLLT6, FBXW4, SELENOI, PPARD, SCML1, DBNDD1, MESP1, JAKMIP3, ETV3, SLC2A1, MSMP, LOC728715, MYO1H, RAB5IF, HDAC9, KIAA1191, SH2D2A, LOC100505666,
GJD3, BOLA1, AKR1C3, ITPR1, HEY1, GSTP1, HAP1, FAAP20, NR4A1, L2HGDH, BRAT1, UTP25, ENTPD3, TSNAX, FCSK, SLC48A1, PSMG3, RPL8, MORN1, PANX2, STAM, NEBL, IFITM2, G6PC3, IL17RD,
HNRNPAB, ZDHHC11, STOML2, NKD1, IARS2, DCST2, TGIF2-RAB5IF, CYREN, ICE1, THEM6, SCRIB, GLI4, IQCE, MRPS30, SH3PXD2B, FECH, DCST1, NIPBL, DROSHA, PERM1, EXOC6, PGM2L1, GNAL, PLEKHN1, RPP38,
PSME3, MSRB2, TUBGCP5, URB2, SSU72, TYSND1, TOR3A, ETV3L, ZNF672, UBQLN1, TPD52L1, HAS3, ATAD3C, GAD1, TMEM52, NKIRAS2, C5orf22, MCTS2, PPP1CB, RAD1, KRTCAP3, LCLAT1, LIG3, FLVCR1, TTC9,
NOXA1, CCDC107, NEK2, KHNYN, VCP, CHST15, ARTN, ZFP62, SYT7, KCNMB4, CDK11B, GLUL, KAT2A, TNRC18, HYPK, WDR31, LARP4B, C1orf159, ABI1, ABCC2, RPL37, SAPCD2, URAHP, NAA35, RICTOR,
CEBPD, SOCS7, TKT, MAN1B1-DT, SNRPGP15, NFE2, IER5L, LHX4, SGPL1, NUDT8, ADGRF3, CENPF, FAM110A, MRPL24, ACBD6, MT-ND5, LOC399815, ZDHHC1, TTLL12, TAGLN2, ENTREP3, IGSF9, GTF3C2, LYPD3, DVL1,
HIGD2A, NUCKS1, TRIM52-AS1, ADCK1, PIGF, TTC33, FOXN3-AS1, ZBTB7B, TCF25, CCND3, GRIN1, LOC148709, FAM86EP, NHSL1-AS1, AHCTF1, MARCHF6, LINC00963, LOC100287808, CNOT6, NKD2, CISD3, LOC729737, RFK, LINC00847, GBA2,
CDC73, FAM20B, TENT4A, CENPA, ARL5B, HHIPL2, PHYH, PTPRE, SNTB1, PCGF2, TBC1D9B, FRK, TLCD1, EFNA4, SNAP47, EGFL7, LOC100132240, IER5, MIR1282, SPRTN, BANP, ARHGAP21, GOLGA7B, DMTN, JMJD7,
ZNF219, WNK2, SRXN1, RAD51D, LRRCC1, TMEM254-AS1, TLK1, DHTKD1, TUBD1, ZBTB41, KIF5B, NUP133, LINC00999, GTPBP4, ARF1, CDK11A, EPOP, GNPAT, SLC35E2B, DLGAP1-AS1, JMJD7-PLA2G4B, C17orf107, PIGM, LOC100134368, SLC5A6,
INTS3, LOC100506674, PRDM12, IQANK1, NHLRC2, PSTPIP2, LOC100132731, BRD4, FHDC1, IGSF8, DNAH5, NQO2, SERF2-C15ORF63, SACK1E, MIR1229, UCK2, PRR5-ARHGAP8, DNAH14, WAC-AS1, CRABP2, LOC284837, HDAC4, DRC4, HABP4, LOC100132287,
SUSD2, NAPG, NUDT17, AIMP2, FLAD1, KDM7A-DT, PGD, SEPHS1, GRB10, ARL8A, ZBTB42, RPL32P3, NQO1, TNFRSF19, KIZ, C1orf35, ANKS6, POGK, RUFY1, FUT2, HDHD3, FKBP4, NECTIN4, MAP2, CCT5,
GOLPH3, FTCDNL1, RBBP5, SLC27A4, ITGA2B, DNAJC21, RIMOC1, CDC25B, ADISSP, CASC3, ZDHHC6, RHOV, MTMR12, MTPAP, NSMAF, PYCR2, CDR2, CHPF, VWA7, MCM10, GSR, ZNRF3, SLC4A3, OTULIN, KIF14,
RAB29, KLF4, HAUS4, LRRC37A6P, RANBP17, CREM, PTPA, BAG2, MSI1, CLDN7, KIAA1549, PKN3, LIPT2, RTN4IP1, TRMT1L, PRMT7, NUP205, JMJD4, MRPL55, COL18A1, FUT8-AS1, ALDH3B2, NABP2, SULT1A2, NET1,
MRPL20, AMD1, SERF2, GTF3C2-AS1, SLC4A8, GSEC, TMEM102, AURKAIP1, PDE4D, SHROOM1, AVL9, UFSP1, TLE6, FBXL8, PARD3, CANX, METAP1D, IARS1, PRSS54, MTFR1, RPH3AL, PGAP6, NOXO1, VRK2, CDC14B,
OSGIN1, KLHL25, RNF43, RIN2, FTL, RORA, PPP1R16A, EEF1A2, CENPB, KLHL12, RPP25, IL23A, NRARP, MT-ND4L, NADK, NSUN2, KAZALD1, HSD3B7, LOC283038, CEP72, FAF2, LPAR6, PSAT1, SRCIN1, TGIF1,
MIOS, TMEM140, RNF208, LOC100130093, LOC100134822, IPO9, ARMC1, PACSIN3, CST3, BEND3, RRP15, MID1IP1, SHTN1, ADAM19, FAM171B, FLJ37035, CASZ1, COX20, ASB13, PLA2G4B, TMEM63B, KATNBL1, SLC26A4, AFG2B, SRD5A1,
MTHFD2L, PRR7, LOC643770, TMC2, ADSS2, BRD7, GLCE, NDUFA9, LAMTOR2, TAF5L, SORBS1, CTSB, DHX8, ESPL1, GPX2, SIM2, TMEM9, RAD54B, HDDC2, PSMG3-AS1, PAXX, DGKQ, CRISPLD2, DDX41, MRPS16,
AXIN2, MALSU1, C1orf198, KCTD3, G6PD, MRPL14, TSEN15, THNSL1, RAD21, TRMT10A, GNB1, EMC2, GCLM, D2HGDH, ZNF385C, CACNA1C, RNF135, KIAA0319, ARF3, DARS2, NUDT1, SPIRE2, TSNAX-DISC1, RHOBTB1, NOC2L,
RB1CC1, PPP1R26, IRAK1, LAMA5, NSUN6, RETREG1, MFAP1, SLC7A6, CACYBP, APOO, VPS52, WDR70, MAPK15, PLAGL2, ASF1A, FBXL22, ATG101, LOC441124, IFT27, SDCBP, GREP1, WWP2, EXO1, GINS1, ABHD11,
RAB25, RPS6KL1, CEMIP, UBE2J2, ACSL1, PKN1, CFAP263, NT5C3B, LOC100506504, PSMD11, SECISBP2, MAPK9, PTPRU, DHX32, VWA1, STX17-AS1, MPP7, RAD21-AS1, CMTM8, ZBTB35, PRSS8, B3GALT6, USP6NL, TMEM254, EXOC8,
MSRB1, NBEAL2, LAD1, MIR4707, MIEN1, CPLX1, TESK1, BOD1, USP42, C15orf62, ACOT13, EPB41L4B, ROCK2, LOC100506860, USP28, CHMP4A, RPP38-DT, LRRC20, LARGE2, ITPKB, CD9, ZFYVE19, FIRRM, HSPA12B, DDRGK1,
HSD11B2, ERFE, CLN6, SIK1, SDC1, WNT4, ZNF710, RRS1, MSL1, PPP4R3B, ADCK2, METTL25B, PYCR1, EPPK1, ISG20L2, ZNF692, CLN3, LAMC1, ATXN7L3, ZNF483, TMPRSS6, AARS1, NR2F6, ZMIZ2, WAC,
KRT7, LMBRD2, LRRC24, RCCD1, GPT2, DTX2, PIK3C2B, MKKS, PANK4, TSPAN17, MSX1, CMTM4, LIN9, TXN, CALHM2, SLC35E2A, UBAP2, SOX4, EIF3B, PLPP2, GARNL3, MYH14, TUBB3, SLC1A5, MIR3658,
DDX11, ACVR2B-AS1, TOMM6, RNASEH1, LRRC14, EXOC4, KLHL17, LMBR1L, KIF27, CPNE3, CDHR2

Low expression (749):
VGLL4, ATG7, BFAR, ZFP69B, HCFC2, RNF25, RARS2, DOP1A, LYRM2, HOOK2, TRMT10B, LMAN2L, RBM41, HEXA, GAL3ST3, RNF38, CERS5, PBRM1, TMEM35B, ZNF487, ACSF3, SLC16A1, ZNF596, CLTA, ZNF655,
ZNF649, CCDC22, FER1L5, SLC25A42, SLC23A1, STARD7-AS1, BCKDHB, FBXO25, TTC21A, FGFBP3, RASGRF2, ACOT1, CDC50A, MAP3K7, CEP162, LYSMD2, EEF1A1, RIC1, PCDH12, FOXP3, DGKA, SMPD1, ANKAR, AURKC, EIF2B1,
SPON1, ZNF132, HIBCH, PGM3, KLHDC1, SLC35A1, DGKE, ALKBH2, RNGTT, TRIT1, GTF3C6, ADCY10, TBCEL, ZNF619, ANKS1B, ZDBF2, RAP1B, ECHDC1, TRAFD1, ACTA2, MEIOC, ZNF654, ACOT2, ZNF22, MTCL3,
FSIP1, ACTRT3, ABI2, SLC16A1-AS1, PARP6, SEC22B, COMMD2, MCCD1, CRY2, RAB41, SCD5, POGLUT1, BBS12, HERC5, GSTM1, ANKRD13A, RBM43, ZDHHC8, DCTN5, DELE1, SENP6, PRADC1, SMIM8, ZNF26, TXNIP,
UBE2J1, CSRNP1, SNX14, GSTM4, PAX8, ZBED8L, SYN1, ARL17A, SLC25A16, RANBP6, GSTM2, DLL3, PLEKHA4, SLC25A20, TMEM229B, STK36, YIPF5, PITHD1, SLC25A18, USP4, C11orf16, ACSBG1, GFI1, RBM44, LOC100294341,
GPR68, RASGRF1, LRRC46, XPO6, SNORD20, ARID3C, SYNCRIP, GCC2, FBXL13, RILPL2, ZHX1, ANK1, ZNF792, ZNF17, PPM1K, ZNF136, TCEAL3, SUMO1P3, ARMCX6, TBC1D23, CACNB1, GNB5, PGM5P2, CD79A, NNT-AS1,
TRIM23, SLC25A46, HNRNPA1L2, BMPR2, LRIF1, ZNF584, JPX, N4BP2L1, EBLN3P, FBXL12, RRAGC, PEX3, QDPR, FER, PLAT, ADPRS, ZBTB47, SLC5A3, EHD1, EIF4A2, RTN3, ACTR8, CORO1C, INPP1, HYCC2,
IBTK, CCDC30, JMJD6, SNX11, GTF2B, C1orf52, PCMT1, IK, MTO1, GPATCH1, LPCAT2, TCAF2, ORC3, CORT, TXNDC15, LAMTOR3, ZNF814, ITGA10, GLDC, MAP3K7CL, INSIG2, LIX1L, CLSTN1, ZSCAN20, COPB1,
C2orf72, LOC653160, FNIP1, CD27, IKBIP, SRP68, RAP1A, CD302, PWWP2A, IFIT3, LOC100507033, RIOK3, SMAP2, GLS, MFAP3, STARD4, IZUMO4, KAT2B, TMEM50B, ZNF490, CEP19, DPH3, TOPORS, TMEM25, FEZ1,
EMILIN2, NETO2, IFI6, TRANK1, ZNF292, TMEM169, LY75-CD302, CD27-AS1, SP110, ZNF224, KBTBD4, CALR, SNORD103A, ERVK13-1, DEMA1, DCHS1, JPH4, HFE, TMED7, GAS6-AS1, ACMSD, CAND2, MCRIP1, ARL13B, BAD,
LOC100134091, CACNA1A, MED19, LOC100379224, APBB1, DRC3, LIMS2, ACRV1, SENP5, RABEP1, OSBP, ZACN, VILL, ZNF324, MIR4315-1, B3GAT2, ZNF283, LOC100133091, HAPSTR1, NLRP9, FRG1BP, RP2, DGLUCY, TMEM225B, DACT3,
MX2, DIABLO, C21orf91-OT1, PNRC2, IFT46, SNPH, METTL22, DNAJC18, SLC12A4, ATG4A, ARHGAP17, LCA5, NAPA, ZRANB2-AS1, NOSIP, AIP, CSTPP1, LRGUK, IL10RB-DT, SERPINH1, ZCCHC7, ORMDL1, TPM2, EPS15, ZNF100,
APOL2, UVRAG, ELOF1, FN3KRP, ZNF780B, IVD, SDHAF2, BBS1, TMED5, RAB3B, NNT, SCN8A, RCAN1, MSANTD4, UBE2D2, ZNF485, ZKSCAN5, EXOC7, IL10RB, P3H1, KIF7, TCEAL4, RAB38, GUCY2C, GTF2IRD1P1,
ACCS, CASP10, ERAP2, IFIT1, RAB21, EIF3K, MUL1, SEPTIN11, IFIT5, STX12, CELF6, NMT1, TNFSF12, RHCE, FNIP2, LCORL, SYT15, BRD10, APAF1, YWHAH-AS1, FAM111A, MINPP1, C1QTNF9B, FHL1, ORC4,
DPY19L2P2, ZNF404, CITED2, PGBD1, KLHL35, REV1, SLC30A7, SCPEP1, CLEC4A, SMAP1, PLAAT4, SAMTOR, GSPT2, PABPC4, CCNT2-AS1, GNRHR, NUDT12, MKRN2, ZNF200, LOC100506870, ABI3BP, JMJD1C, EEF1G, MYNN, NCK1,
CCDC106, CLK1, TRPV4, MOSMO, FBXO17, PER3, LOC100505991, HMGXB3, EIF2B2, GJC1, ZNF211, TENT2, FAM131B, SLIT1, ZKSCAN8, STAM2, C21orf91, RAB3GAP1, SNX32, TAS2R68P, KTI12, ANKRD36C, CDC37L1, TTC1, TMEM242,
VWCE, WDR47, HECTD3, LINC00926, ZNF2, PBX3, RNF34, NAPA-AS1, PRKACA, STAT1, TMEM263, IFNAR1, GIT2, RSPH4A, RDH12, STK11, ABCD4, ATG12, LYRM7, UBE2F-SCLY, RNASEH2C, SNHG5, GRIN2D, MED8, B3GNT1,
PKNOX1, HK2, BDH1, TBC1D15, SLC15A4, CHD9, LUZP1, PGM1, CTSW, SPATA24, SNORD89, ANXA2R, GADD45A, RNF123, SLC39A13, PIK3R1, MRPS22, CCP110, RMP64, GBE1, SELENOT, C1orf50, ZNF776, ARMC8, AK4,
PLAA, AK2, ENKD1, BRAP, HARS1, SLC20A1, CCDC28A, SNORD15A, NAT1, BTBD18, SEC14L1P1, TTK, MAP3K2, MT-TI, TIGD6, PAPSS2, CASP8AP2, GSTO1, SNAPC3, CFAP184, SAMD9L, CYB5R4, PLXNC1, CCNG1, GINM1,
RAB8B, LETM2, PFDN1, ARPC2, CRBN, AGMAT, SYNJ1, MORC3, HDAC3, AKIRIN2, PLCXD1, ARRDC4, LIPT1, BACH1, BLCAP, GYS1, MELK, IFNGR2, AVIL, CFAP221, LARP6, JAK2, ACO1, FCGRT, CIART,
CSF1R, RRN3P3, CALCOCO2, ZNF441, GOLGA7, WARS2, COQ10A, PPIP5K2, INAFM2, TFIP11, ANKRD54, ZNF805, RRP8, ISYNA1, PLCL2, FAT2, RELL2, COPS4, ATG3, RABGEF1, SNORD15B, BCL10, MTMR6, TCEAL8, ZNF713,
PSIP1, SCARF1, SP140, STPG4, ARHGAP42, GCSHP3, SLC4A7, TYMS, GLT8D2, ARL16, TBK1, RBMXL1, PARP10, NOMO1, MAT2B, CCDC171, JAK1, GHRL, OXCT1, NUDT13, HPS5, PGGT1B, DENND4C, ZNF629, PPP1CC,
CZIB, AKAP7, STARD4-AS1, FICD, PODXL2, KDM4C, CLEC16A, SLC35D1, MED29, MRPS6, PLCD1, ZSWIM3, PTP4A2, CAAP1, SPOP, MIR3655, SIKE1, JAZF1, KAT5, ZNF45, CA9, MOK, PAPSS1, RRAGA, SAR1B,
GOSR2, KBTBD8, HIGD1B, DYNC2H1, ZNF599, ZSCAN26, ANKRD13C, FAM227A, BTBD10, ZNF785, MGAT2, AASDHPPT, SDHD, DHDDS, CIAO1, FIBP, KCTD7, LCK, OGFOD3, ELL, RASA3, ZMAT3, HSCB, FKBP2, USP48,
KCTD5, ROM1, SPATA1, KIF9-AS1, ZHX3, EXT2, PRR29, PI4KA, CD274, MIR186, EID2B, CARD8-AS1, ZNF416, AOX1, GSTM3, KANSL1L, AP1S2, MIR761, LRRC37A2, CATSPERG, SERPINE1, PROCR, ABHD14A, SNORD50B, PPARA,
APOBEC3C, PLAC8, DR1, AMBRA1, ZNF408, TAOK3, LOC100506922, SERPINF1, FRS2, PIK3CD, HIVEP3, FAAP100, TEF, SNORA29, SLC22A1, DZANK1, RBM22, UHRF2, SLC41A3, AP3S1, HSP90B1, SHBG, NTAN1, TAPBPL, B3GLCT,
SF3A3, MEF2B, HELZ, TRIP6, PITPNB, ACYP2, C16orf46, TSPAN4, WDR55, CROT, IFNAR2, PLIN2, SRPRB, ARHGAP9, SPCS2, USP6, GNPTG, GCDH, MAPK8, USP15, ARL13A, ZBTB3, DRC12, PRMT2, TAS2R19,
GOLIM4, SH2B3, NACAD, UBE2L6, MTRFR, LINC00294, CYB5R1, TMEM91, SLC38A12, UQCC1, HMGN3-AS1, HIPK3, NMNAT1, WTIP, HNRNPDL, C6orf120, ZNF70, NUCB2, BORCS7-ASMT, ERVK3-1, GHRLOS, THAP12, LRRFIP1, ZNF93, SP140L,
LLPH, LOX, TCEAL1, FLJ37201, NAP1L1, HACL1, EPB41L2, RLF, QPRT, SH3GLB1, RIC8B, GAS6, SSBP3, SCYL1, HYI, GMFG, SYNC, ZCCHC9, DCTN4, KANK1, SMARCA2, LOC100129550, PAPLN, IFT81, FNDC5,
KLHL9, ILK, MFSD1, UBE2L3, PHF13, ABCC6, CDK17, PDZK1, H4C3, CAMKK1, NCKAP5L, TMEM167B, TSLIG2, ZBTB11, PGRMC2, EPC2, PGBD3, SC5D, LCAT, LYG1, KIRREL2, TNFRSF14, SGTB, DND1
